# B-LYMPHOCYTE

Organism: Homo sapiens
Source: Enrichr library TISSUES Experimental 2025
Set type: genes or proteins expressed in a tissue or cell type
Resource: https://tissues.jensenlab.org/Search

Genes (1676):
IDH3A, DDX46, NUP160, NUP107, YARS1, SDAD1, INPPL1, NIF3L1, SSB, GCLC, GOLT1A, MPHOSPH10, CARMIL2, HDLBP, ERAP2, FLNB, NNT, SEC63, ST13, XRN2, KRT33B, ADNP, IDH3G, WRNIP1, SLC9A4,
FTO, KPNB1, OSBPL8, ARHGAP24, DNAJA2, STAT5B, P4HB, GLYR1, DDX39B, DARS1, AGO1, TBL3, ADAR, DYNC1I1, CDK11A, DCK, ATIC, XPO5, IRF8, SMC3, FCHSD2, WIPF1, FMNL3, RBM12, PUM3,
FKBP4, SEC31A, ACADM, CDKN2AIP, RAB11A, ARHGDIA, NAB1, HNRNPH1, GRK3, DCTN1, MAP3K4, NUP93, FLOT1, GAK, CYTH1, MECP2, AMPD3, ACAP1, NCOR1, PSME1, EXOC1, ELMO1, MCM6, TFAM, SIN3A,
ARPC2, LMAN2, CEP170B, VDAC2, RPS15A, FBL, HDAC1, NKTR, PSMA4, AHNAK2, H2BC18, ARFGAP2, ITPRIP, NUP50, ITGAX, LMNA, PSMC5, GTF2I, HSD17B10, GCC1, SNW1, EIF4EBP2, PPP1R18, RAD50, RPL8,
ARHGAP15, MTOR, PCNA, FGD2, EIF3B, KDM1A, GBP2, ABCB7, MAP2K1, ZNF692, ARFGEF1, TKT, ZNF318, PLCG2, WDFY4, ARPC5, CD22, KRT32, NIPBL, CUL2, LZTFL1, TAGLN3, DDX17, RPN2, CENPC,
RPL11, KRT4, CAPN2, VAV1, FAM114A2, DNAJB5, PRKAA2, ATP6V1H, SAMM50, POLR2A, RSL1D1, VPS18, CCT7, GAPVD1, ASH2L, ZMPSTE24, CCT2, ETFA, AP2M1, SUN2, SKIC2, PSMD13, NFKBID, KRT72, SERPINB1,
TRAF3IP3, SDHA, ZNF343, CEP250, IARS1, WASHC4, RFX5, AKR1B1, BTK, SARS1, CHCHD3, RPS6, TSNAX, ARTN, SNRPA1, PLIN3, BOD1, SEPTIN2, XPO4, RAG1, FKBP15, RALGPS2, USP9X, AKAP8, BASP1,
ARHGAP27, PDXP, MACF1, TPM2, IGSF10, STAB2, TNPO1, TRIM29, UIMC1, AHSA1, EIF3E, RPL19, ITGB2, VSTM4, CDC37, ZYX, CPSF6, MYH9, VPS51, GSR, CARD11, PRDX2, EIF4A2, MSN, CNN2,
PRDX1, PHRF1, MRE11, ATP5F1A, LDLR, SWAP70, ZC3H18, TPP2, PBRM1, KRT17, ERAP1, PSMD1, PPM1G, PPIG, ASAH1, BICD2, THYN1, SQOR, USP25, SYNE1, RIPOR1, RFTN1, PRPF4, DOCK10, TCIRG1,
STRIP1, UGGT2, RNF213, TTC3, CFAP52, CFAP57, OTUB1, BMS1, OLA1, PPP1R12A, HIP1R, HNRNPA0, TARS1, LDHC, PRRC2A, PTGES2, PSMA3, ANXA1, CCDC93, NHERF4, DHX30, ATP5F1B, GIMAP4, KMT2D, PPP1CA,
CCT3, UQCRC1, DNAJC7, GDAP1L1, GPD2, PPM1F, DLAT, PSMD4, EDC4, NUP85, CAPRIN1, AGK, ROCK2, SLC25A20, PHAX, DTX3L, STK24, EXOC7, EEF2, IRAG2, CPT2, CPNE1, PDCD4, DOCK6, RPLP0,
H1-3, PPA1, SETX, BYSL, THOC1, STMN4, KRT12, SNRNP40, CCDC22, KRT35, F7, CCDC149, STIM1, TUBB6, ANKRD13A, PPIC, PKM, NUP205, DDX6, REL, H2BC1, SNX29, AP1M2, HMGB2, UBR4,
IPO9, SNX27, CCAR2, SPCS2, DDX27, MLEC, PAFAH1B1, SLC19A1, EEF1A1, KRT10, HSP90AA1, BLNK, VDAC1, GOLGA3, MYBBP1A, TMEM43, MTA1, CLEC14A, NEMF, TAF15, RPL12, DOCK2, DPP9, MYO9B, NCF1,
RAB3GAP1, HECTD1, CFAP97D1, TSNAXIP1, PCIF1, NOC2L, EIF2S3, EXOSC10, ABHD10, CMAS, USP39, WDR91, ATP2A3, PPIAL4A, PDIA6, PMPCB, PPIAL4G, CCDC88A, NUP155, CCT6B, XAB2, CNDP2, AGO2, ACOT9, BRD4,
H2BC26, COPG2, PTPN6, LARS1, PGM1, DIDO1, NAT10, MDGA1, MYCBP2, EML4, PPP4R3A, MBD4, RAB14, TLN1, SF3B1, LACTB, KHSRP, PFKL, SNX5, RARS1, CANX, POLDIP3, RGPD4, SAFB2, LBR,
NCKAP1, AP1G1, GTF3C1, VIRMA, MICAL3, ALDH18A1, LINS1, CELF6, PKN1, WDR1, DNAJB1, SEC23B, PLAA, PDIA2, EIF3CL, PSMB2, ILF3, ATL3, GLOD4, IWS1, EEA1, CPSF3, METAP1, HSDL2, APPL2,
HTATSF1, ITSN1, CYTH3, DDX24, ERO1A, XRCC5, MAP4, PPP1R8, UQCRC2, EXOC5, ACTN4, HP1BP3, LPXN, APEH, MSH6, IGF2R, CORO1A, NRDC, CYP20A1, SMARCC1, DDX42, PGK2, PFKP, ITGAL, PSMC3,
SYMPK, TCP1, HSPA5, PRPF19, HEATR5B, BZW1, H1-4, AK3, SPTBN2, RPS2, CAB39, LARP1, DDX1, KRT28, KRR1, UBR2, SEC14L2, JADE2, ACTR1B, CCT4, RASGRP2, TRIP12, NEK9, VRK1, CKAP4,
GNL3, NPEPPS, EIF2S3B, ALDOB, NDUFB4, HADHB, HERC4, KRT78, GART, STRIP2, UGGT1, CNN3, ANXA3, ALDH6A1, CCDC6, SIPA1, EIF2B1, AFTPH, EPB41L2, KRT6B, H1-1, AHCYL2, NDOR1, SAP18, AFG3L2,
PUS1, SAMHD1, SF3A1, LONP1, H2BC17, NFKB2, LRCH4, NASP, UPF2, SYNCRIP, PSMD3, GIT1, NEFH, RBM34, BCL2L13, STK4, WASHC5, AKAP13, EVL, HDGFL2, ARHGAP45, TPM4, INTS3, AKAP9, EPRS1,
SF3A2, KRT2, CCT5, FAM8A1, HARS1, UBE3A, NDUFA9, EIF4A3, PYGL, EIF3A, PDIA3, RCC1, MIOS, PARK7, SPTBN4, ALOX5, MOGS, GDI2, CAND1, IPO7, PCBP4, CDV3, POSTN, EPS15L1, TOP1,
ZCCHC8, PPP2R5B, RNF17, PRPF3, JUP, EFL1, PPA2, UBTF, PAPOLA, HIP1, PSMD11, ACBD3, COPB2, DNAJB4, KTN1, PTPN1, LEMD2, EZR, PPP1R21, LOC112694756, KRT77, CORO6, ACO1, EIF4G3, TMT1B,
RAD21, NCOR2, OGDH, SMC5, STT3A, CHD1L, PSIP1, HMGB3, PRDX4, STAT1, DOCK11, HNRNPD, AK1, TBC1D1, RPSA, ACTN2, PDLIM1, AMPH, RABEP2, PSME3, MDH2, GABPA, EIF4A1, GFAP, VCP,
SPTBN1, COPS4, SEC23IP, CERT1, HADHA, USP28, EHD1, SNRNP70, SYNE2, FCHO1, SIPA1L2, OXCT2, BRD3, SRP72, IPO4, MYO10, EIF3C, KRT24, PRKAR2A, PAICS, ASMTL, PHF3, RPL13A, PSMD12, ARFGEF2,
VCL, CRLF3, AGL, ATXN10, PAXBP1, HSP90AB1, IKBKB, SUPT6H, FRYL, MTSS1, VPS13C, RAP1GDS1, VPS8, NDUFA10, POLR1A, RALGPS1, ELOA, ARRB2, NDUFS2, PLS3, TUBA3C, TERF2, GANAB, TRAPPC12, ZC3H15,
ESPN, CYTH4, CSTF3, PSMC6, ARHGAP1, HDGFL3, VPS33A, XRN1, SON, CCAR1, RAB11FIP1, HNRNPU, UBXN7, MNDA, VASP, AKNA, NETO2, OGFR, UBA7, DNMT1, FAF2, VPS26A, PARP10, AK2, IMPDH2,
LTA4H, ACAD9, RPL36A, INPP5D, ZGPAT, DDX10, DKC1, NIPSNAP1, ZZEF1, PPIB, LRRC40, SLF2, STAT6, FARSB, NOP2, FUS, SCLY, EIF4B, RGPD8, PURB, RPS9, C2CD5, SEPTIN6, DTD1, SMARCC2,
WDR35, WASHC2A, EHD2, TET2, DMXL1, APOBR, PRPF6, RPS5, TPD52L1, SMARCA4, DENND1C, DMAP1, EIF3H, CPSF7, DEK, VPS4B, RRAGC, RPS6KA2, PTPN23, SF3A3, HCFC2, WBP11, NAE1, AP1M1, SEPTIN11,
HADH, RGPD2, SEPTIN10, CTR9, LMAN1, KRT31, H1-10, GDI1, INTS4, PDS5B, UBA6, FLNC, GBP1, CDK5RAP3, PRKCD, SRSF1, IFI16, PLEC, MDC1, NUP54, TARS2, VIM, TDRD15, TAGLN2, FLNA,
CCDC88B, NES, DNTTIP2, TUBA3E, RPS11, ECH1, RANGAP1, ADAM10, PDIA4, HGS, EPB41L1, PIK3CB, ARHGAP4, STRN, CNTROB, CKAP5, ARHGAP9, FUBP3, ARHGEF2, BLMH, SPATA17, RPS19, WDR3, S100A8, ARIH1,
MYO1G, HNRNPF, SARNP, ACO2, NME2, VPS4A, DBNL, RIPOR2, GOLGB1, NBAS, ARHGEF1, NCF2, INF2, CRAMP1, WDR81, RAPGEF1, CLSTN1, TRNT1, TUBB, TBC1D5, NIBAN1, TOR1AIP1, PRKAR2B, CPSF1, FGF3,
WAS, EIF3D, ACSF2, ENO1, ABAT, NOC3L, KRT79, MTCH2, DBR1, PCBP1, POLR2B, SCRN3, TRAPPC5, SLC3A2, HNRNPUL2, UTRN, PRPSAP2, TUBA3D, ATL1, TBC1D9, NPPC, COPS3, CARNS1, SYNE3, AP2B1,
CWF19L1, KIFAP3, KRT76, ITGAM, RPS7, MAD1L1, KLC1, H1-5, ZW10, APPL1, DHX16, STXBP3, RGPD5, SMARCD2, NOP56, DDOST, ADSS2, ATP13A1, COBLL1, RTRAF, CCDC47, RIN3, ACLY, CRNKL1, FBF1,
DDX23, GCN1, RIGI, PRRC2C, ITPR1, ACAP2, VAC14, LRRK2, RANBP2, PITRM1, KRT25, LAS1L, VPS35L, MPHOSPH8, UBA3, CFL2, RPS6KA4, CDC73, DOCK8, PRDX5, RUFY1, KDM3B, PRPF40A, PLPP6, YWHAB,
CCDC124, RRAGD, XRCC6, USO1, ESYT2, PRKG2, TBC1D9B, PSME2, SAFB, H1-2, IFIT5, ITGA2B, NAMPT, POGZ, RPS3, RBM17, PCNT, UGP2, PTPRC, TAOK3, FIGNL1, NARS1, VPS39, SNRNP200, RPL6,
ITSN2, USP48, CBR1, TRMT10C, BCAT2, RNF40, PPP1R7, USP32, PSMC4, THRAP3, ALDH4A1, KRT15, ZFHX2, NDUFS3, SERPINB9, HNRNPA3, KRT27, PYGM, CPSF2, AHCTF1, TRIO, MYH10, APMAP, ACTN1, HNRNPK,
ATP6V1A, RDX, EXOC4, RNPEP, KRI1, YWHAZ, ZC3H11A, DDX4, NDUFS1, NONO, LMNB1, CC2D1B, ANXA2, NDUFV3, UBA2, ATP6V0A4, NCKAP1L, KRT26, RBL2, API5, NCF4, CHD4, APEX1, EXOC3, PYGB,
DARS2, ANXA6, WARS1, LAP3, RNF41, F13A1, THOC5, BRDT, RANBP6, PACS2, ZFC3H1, FEN1, KARS1, PRKCB, ATRX, ECHS1, SNX1, HSPD1, XPC, NOP58, SUPT5H, DOCK9, PARP1, FERMT3, PGK1,
ACTBL2, RASAL3, HNRNPM, TPI1, AP2A1, PPP6R2, ADD3, G3BP1, EML3, IST1, MDN1, ANKRD13D, PAM16, RPS6KA5, SLC6A4, TEX10, FAM169A, PDCD11, BICD1, UBAP2L, CORO7-PAM16, ARHGEF28, RPL23A, HDGF, CALR,
IKBKE, HOOK3, BRD2, NIBAN3, USP38, UPF1, NUP88, RPS3A, TSG101, SMC1A, PITPNM1, TTLL12, INPP5B, ANP32B, SLC25A13, EPS15, EIF4G2, DHX9, KRT1, NELFE, DDB1, RGPD6, YWHAH, ERO1B, ATXN2L,
MAP2K2, ACADVL, CTCF, RAB25, STRBP, PHIP, TUBB4B, NSUN2, RBM26, ACIN1, WDR13, TUFM, PSMD2, PPP4R3B, XRCC1, SF3B3, SAMD9, PCDH18, ARID1B, ABCF1, NAP1L1, CYFIP2, PTPN2, PMP22, PACS1,
SMARCD3, PRAM1, BOD1L1, STX7, DSPP, PTPRJ, PPIA, VPS50, ABCE1, FTSJ3, RASAL2, LTF, ARID4B, PPP6R3, SH3GLB2, ZNF622, CTSD, GOT2, NOLC1, SLC25A12, NOP14, SMARCA2, PMEPA1, SCRN1, PIK3C3,
APRT, GRK2, HYOU1, DAB2IP, RAD23A, HNRNPUL1, SLC9A1, PRPF38B, DLST, KRT13, USP47, TECPR1, PTK6, PKN3, ARHGAP44, DHX36, MMP1, EP400, PA2G4, ACAA2, RABGGTA, NUCB1, PIK3AP1, BIN2, PHB1,
H2AC11, RBM15B, FGD3, SUCLA2, SH3GLB1, MTDH, ITPR2, TRIM21, SEMA5B, PLD5, UBB, AP2A2, UFL1, NCBP1, PYHIN1, SCYL3, H2AC14, ADD2, THOC2, ATAD3B, PGM2, ARHGAP17, SLC9A2, PEBP1, PDCD6IP,
KPNA3, MX2, ITPR3, PAPOLG, PIK3C2B, DDX39A, PNPT1, SLC25A3, SCYL1, TBK1, PEX3, GTF2F1, NIPSNAP3B, CEP170, PCMT1, DHX15, TPR, PFKFB4, DHX38, ACSS1, PSMC2, CYFIP1, EIF2S1, RALY, BIRC6,
TAC4, EIF2S2, IMMT, TRAP1, STAT5A, IKZF2, MAT2B, AHCY, ANXA5, IL16, DST, NAB2, BCLAF1, STXBP2, ADH5, PSMD6, NAA15, ACTR2, MPO, EIF5, HNRNPL, URI1, STAG2, HLA-B, DCXR,
KRT36, ALDH16A1, PRKAA1, SRRT, CLTC, PRMT5, CPT1A, SKIC3, RPRD2, FAM120A, RACK1, PLEKHA2, JAK1, CRYBG1, ALDOC, VARS1, GNL1, CAP1, KCNN4, DNAJC8, PACSIN1, PPP1R9A, SP140, MYO1F, CRKL,
KRT84, CORO1C, GLG1, HNRNPDL, HSPH1, HEATR1, OGA, ARHGEF6, DDX5, KRT37, EFS, PRPF8, GATAD2B, ANKFY1, IKZF4, VPS33B, TRMT1L, STIP1, MED14, ALK, CD74, OSGEP, UBA1, GLYAT, PPP4R2,
H1-6, ATP6V0A1, DYNC1LI2, ARID1A, SPTAN1, PAPLN, ENO2, ATP5PB, CD302, SLC44A2, NAGK, CUL5, PPM1B, RELA, NAA25, CUL3, RPL7, IQGAP2, H2BC13, SFPQ, RPL10A, PDS5A, NOMO2, KMO, PRNP,
LARP7, IL7R, DYNC1I2, CTNNBL1, DDI1, YTHDC1, GBE1, ECPAS, UBLCP1, RBM25, RTCB, SAE1, VAV3, DAXX, STAT3, COPA, DDX25, PHLDB2, FUBP1, HNRNPA1, PPP2R5D, RBM5, MTHFD1, PSPC1, STK38,
MMAA, RBMXL3, CHMP7, GFPT1, MYO1D, BAZ1B, H2BC9, H2BC14, ANXA13, RECQL, MTHFD1L, GARS1, MAP4K1, FKBP3, PREX1, NAP1L4, GCC2, TKFC, TCOF1, VCPIP1, UTP6, HCFC1, MARS1, CUL1, FNBP4,
PANK4, GOLGA1, PIGB, PRKAR1A, EIF3L, COPG1, PAPOLB, NELFA, RTF1, NUP188, CDC5L, TRRAP, MYO15A, ARMC8, RPL3, SSRP1, IPO8, AHNAK, CUL4B, TRIM25, PDHB, COPB1, TFIP11, DDX3X, VWA8,
HSPA9, PRP4K, QARS1, AKR1A1, MTREX, BROX, LRRC47, CD5, RPS6KA6, CNTRL, ROCK1, IQGAP1, SMARCE1, TMED9, USP13, CYTIP, FYB1, TALDO1, CHAMP1, EIF3M, EFTUD2, MCM5, NHERF1, VPS45, HDAC2,
EXOC2, LDHA, RNF20, TRANK1, XPOT, PDPR, HNRNPR, SEC16A, RPN1, AIFM1, MCCC2, RABGAP1, CSE1L, DHX8, NUP153, SNX2, TCERG1, ATP5F1C, CYB5R3, PFAS, FNIP1, LRPPRC, HNRNPH2, CTBP2, PRKCSH,
SMARCA1, SUPT16H, ARCN1, DPF2, MCCC1, SRCAP, TES, PSD4, ATP11A, WDR44, TUBA1A, RBM15, KRT18, HCLS1, DNAJC2, ABRAXAS2, U2AF2, CENPI, AP1G2, TIMM44, PPP1R12C, TNPO2, NDUFV1, SCAF11, RBM28,
H4C15, ARPC1A, PLCB2, KMT2A, SUPV3L1, UBE2O, ZC3H4, IDH1, IDH2, RPL4, GIMAP6, CD2AP, ESYT1, MAP1S, DNAJC13, DNM3, PTK2B, CARS1, YWHAE, AP3D1, HUWE1, RAB11FIP3, PITPNB, RGPD3, SYK,
SART1, SLPI, OXCT1, HNRNPLL, PTCD3, KDM4B, RPS18, EIF4G1, MVP, BRWD3, TMPO, NOMO3, MICAL1, CYTH2, SMARCD1, RAB3GAP2, SSH1, BAG5, VPS35, CAPN1, RAN, SLC25A24, PSMC1, ILK, RPL18A,
SEC23A, SEPTIN8, HSP90B1, ASCC3, RPS27A, CCDC9, RBM12B, ADD1, G3BP2, RRBP1, CAPZB, UBC, TOP2A, STK26, NUP62, PSTPIP1, PHB2, RB1, ICAM3, ATM, CEBPZ, LDHD, YWHAG, WDR36, KRT38,
UBR1, TUBB8B, HNRNPA1L2, PCK2, AGPAT5, ESD, LCP2, SRPRB, STK10, YWHAQ, BPTF, FARSA, KLHL17, ELMO2, GTPBP1, MXRA7, SP140L, RBM10, USP7, TARS3, CTBP1, TOR1AIP2, BIN1, ALDH9A1, PCM1,
LRBA, TOP2B, RAD21L1, XPO7, TTC7B, KIF5B, CCT6A, PALM2AKAP2, DERA, PSMD5, TMPRSS4, DNPEP, AARS1, CEP135, ARHGAP25, BANK1, IARS2, YLPM1, MYO18A, SMU1, OSBPL5, MX1, NPLOC4, AMPD2, NRIP1,
CMTR1, DYNC1LI1, CDC40, H2AC12, MMS19, TBC1D10C, SND1, DAB2, PITPNA, USP14, ERP44, STMN1, SH3KBP1, YJU2B, GMPS, NUP133, DDX19A, AQR, CNOT1, ARID4A, COL6A6, TUBGCP3, RPL5, TNPO3, TMED4,
RBBP5, GSTO1, USP24, KDM2A, RAB8A, FMNL2, EXOC8, WDR11, NELFCD, MCM3, FNBP1, NUP98, KRT9, IPO5, NUDC, SH3BP1, GMDS, CCT8, AP1B1, SERBP1, CHERP, MORC3, GRIPAP1, METTL3, CTPS1,
RFC4, GRHPR, ILKAP, MCL1, LDHAL6B, PLCXD2, COTL1, NSF, SBF1, EHD3, TEX47, RCSD1, CYRIA, STAT4, RRP12, ACSF3, AMPD1, HMOX2, GEMIN5, RAVER1, ZNF638, TOMM70, AATF, PRKCQ, ANXA11,
RSF1, HNRNPA2B1, AIMP1, PFKFB2, PPP1R15B, RPS6KA3, NPM1, FRY, SART3, NOP9, PFKM, PDCD7, NUP210, TERF2IP, ILF2, CS, PIK3R4, TXNRD1, SDHB, WAPL, RUVBL2, SEPTIN9, CHD1, STK11IP, ARL6IP1,
HSPA4, SNAP23, DYNC1H1, PNN, SIX5, SP100, PTPN11, TRIM28, U2SURP, SOAT2, DEF6, SMARCA5, EHD4, DECR1, ACOT1, EIF2AK2, LETM1, CD19, SF3B2, SLK, SRP68, DIAPH1, NFKB1, HMGB1, LNPEP,
SORL1, LY75-CD302, ERP29, NCOA5, GOLGA2, RPS13, ARHGDIB, ARHGEF7, TP53BP1, DCTN2, PPP6R1, PRPF39, ARAP1, EEFSEC, FMNL1, MMUT, DDX50, NUP214, SRRM2, GCDH, ANXA4, INTS1, NELFB, CUL4A, ACOD1,
PELP1, USP5, SMC6, PLEKHO1, IMPA1, DGKA, EIF5B, TRAPPC8, MFAP1, TUBB4A, PNKP, DNM1L, CNOT3, PCCA, THOP1, DNAJC9, FLOT2, SMCHD1, NUMA1, GMIP, RCC2, PPP2R1A, STAT2, AP3B1, STMN3,
DIS3
